microRNA set: GO0042026 protein refolding
Species: Mus musculus
Database: miEAA, miRWalk GO mature

microRNAs (2):
- mmu-miR-1a-3p
- mmu-miR-122-5p
